Organism: Homo sapiens
Source: GenCC gene-disease validity submissions

Genes (2):
- NBN (nibrin): limited (unknown, Natera)
- BRIP1 (BRCA1 interacting DNA helicase 1): definitive (autosomal dominant, ClinGen) PMID:11301010 PMID:14576433

Shown not to apply (16):
- STK11 (serine/threonine kinase 11): no known disease relationship (unknown, ClinGen)
- CDH1 (cadherin 1): no known disease relationship (unknown, ClinGen)
- MCPH1 (microcephalin 1): no known disease relationship (unknown, ClinGen)
- XRCC2 (X-ray repair cross complementing 2): no known disease relationship (unknown, ClinGen)
- PIK3CA (phosphatidylinositol-4,5-bisphosphate 3-kinase catalytic subunit alpha): no known disease relationship (unknown, ClinGen)
- RINT1 (RAD50 interactor 1): no known disease relationship (unknown, ClinGen)
- CHEK1 (checkpoint kinase 1): no known disease relationship (unknown, ClinGen)
- RAD50 (RAD50 double strand break repair protein): refuted evidence (autosomal dominant, ClinGen) PMID:12208847 PMID:22006311
- CHEK2 (checkpoint kinase 2): refuted evidence (autosomal dominant, ClinGen) PMID:10673500 PMID:15385111
- RECQL (RecQ like helicase): no known disease relationship (unknown, ClinGen)
- MRE11 (MRE11 double strand break repair nuclease): refuted evidence (autosomal dominant, ClinGen) PMID:9651580 PMID:9705271
- MUTYH (mutY DNA glycosylase): disputed evidence (autosomal dominant, ClinGen) PMID:27194394; disputed evidence (autosomal recessive, ClinGen) PMID:19732775 PMID:27194394
- BARD1 (BRCA1 associated RING domain 1): disputed evidence (autosomal dominant, ClinGen) PMID:9425226 PMID:26315354
- NF1 (neurofibromin 1): no known disease relationship (unknown, ClinGen)
- SLX4 (SLX4 structure-specific endonuclease subunit): no known disease relationship (unknown, ClinGen)
- GEN1 (GEN1 structure-specific endonuclease): no known disease relationship (unknown, ClinGen)

Disease: familial ovarian cancer
Identifier: MONDO:0016248
